response to laminar fluid shear stress
Sus scrofa, Gene Ontology annotations

Any process that results in a change in state or activity of a cell or an organism (in terms of movement, secretion, enzyme production, gene expression, etc.) as a result of a laminar fluid shear stress stimulus. Laminar fluid flow is the force acting on an object in a system where the fluid is moving across a solid surface in parallel layers. As an example, laminar shear stress can be seen where blood flows against the luminal side of blood vessel walls.

Identifier: GO:0034616
Parent terms: is a response to fluid shear stress
Child terms with annotated genes: cellular response to laminar fluid shear stress (2)
Aspect: biological process
Evidence codes: IEA electronic annotation

Genes annotated directly (3):
- ABCA1 (ATP binding cassette subfamily A member 1): involved in, IEA
- SMAD6 (SMAD family member 6): involved in, IEA
- SMAD7 (SMAD family member 7): involved in, IEA

Further genes annotated to more specific terms (2):
- ASS1 (argininosuccinate synthase 1)
- NFE2L2 (NFE2 like bZIP transcription factor 2)
